# Infant Acute Lymphoblastic Leukemia

Organism: Homo sapiens
Source: Enrichr library DisGeNET
Set type: genes associated with a disease
Resource: https://www.disgenet.org

Genes (33):
- ABCG2 (ATP binding cassette subfamily G member 2 (JR blood group))
- AFF1 (ALF transcription elongation factor 1)
- AFF3 (ALF transcription elongation factor 3)
- AFF4 (ALF transcription elongation factor 4)
- ANXA2 (annexin A2)
- CD19 (CD19 molecule)
- CDK6 (cyclin dependent kinase 6)
- CDKN2A (cyclin dependent kinase inhibitor 2A)
- CDKN2B (cyclin dependent kinase inhibitor 2B)
- CRYZ (crystallin zeta)
- DCK (deoxycytidine kinase)
- ETV6 (ETS variant transcription factor 6)
- FAS (Fas cell surface death receptor)
- FHIT (fragile histidine triad diadenosine triphosphatase)
- FLT3 (fms related receptor tyrosine kinase 3)
- FYN (FYN proto-oncogene, Src family tyrosine kinase)
- HRX (Hyperreflexia)
- IL7 (interleukin 7)
- KMT2A (lysine methyltransferase 2A)
- LCK (LCK proto-oncogene, Src family tyrosine kinase)
- MAP2K7 (mitogen-activated protein kinase kinase 7)
- MCL1 (MCL1 apoptosis regulator, BCL2 family member)
- MME (membrane metalloendopeptidase)
- NQO1 (NAD(P)H quinone dehydrogenase 1)
- RUNX1T1 (RUNX1 partner transcriptional co-repressor 1)
- S100A8 (S100 calcium binding protein A8)
- S100A9 (S100 calcium binding protein A9)
- SLC25A1 (solute carrier family 25 member 1)
- SLC29A1 (solute carrier family 29 member 1 (Augustine blood group))
- SULT1A1 (sulfotransferase family 1A member 1)
- TERT (telomerase reverse transcriptase)
- TIMP1 (TIMP metallopeptidase inhibitor 1)
- TRBV20OR9-2 (T cell receptor beta variable 20/OR9-2 (non-functional))
